Phenotype: anterior neural tube
Species: Danio rerio
Database: ZFIN single-gene phenotypes, by affected structure or process
Description: Rostral portion of the neural tube.
Identifier: ZFA:0007038
Parent terms: is a anatomical entity; is a portion of tissue; part of neural tube
Child terms with annotated genes: midbrain neural tube (3)
Aspect: zebrafish anatomy

Genes whose perturbation gives this phenotype (2):
- fbxo5 (F-box protein 5): (decreased width) fbxo5<ti245/ti245> ZDB-PUB-130514-1
- rsph9 (radial spoke head component 9): (axoneme structure) rsph9<uw208/uw208> ZDB-PUB-161001-5

Further genes annotated to more specific terms (3):
- cdh2 (cadherin 2, type 1, N-cadherin (neuronal))
- fgf8a (fibroblast growth factor 8a)
- cdx1b (caudal type homeobox 1 b)
